# PMC8504539-Table 1.docx-0-RPS6KA3 RPS6KA3

Organism: Homo sapiens
Source: Enrichr library Rummagene kinases
Set type: gene sets mined from supplementary tables of open-access papers
Resource: https://rummagene.com/

Genes (24):
SETBP1, SETD5, SHROOM4, SLC16A2, SLC6A17, SLC9A6, SMARCA4, SMARCB1, SMS, SOX11, SOX3, SRPX2, ST3GAL3, STAG1, SYNGAP1, SYP, TAF1, TAF13, TAF1L, TAF2, TBL1XR1, TECR, THOC2, TNIK

Study: PMC8504539
